# RUNX1-20887958-HPC-7-MOUSE

Organism: Mus musculus (genes given as human orthologs)
Source: Harmonizome dataset ChEA Transcription Factor Binding Site Profiles
Set type: transcription factor binding site profile
Association: gene-transcription factor binding site profile associations from low-throughput or high-throughput transcription factor functional studies
Measurement: association by data aggregation

Genes (1022):
AAR2, AARS2, ABCA2, ABCB8, ABCC1, ABHD15, ABHD2, ABI3, ABLIM3, ACADM, ACOD1, ACOX1, ACOX2, ACSL1, ACTR3, ADAM23, ADAM24P, ADAMTS10, ADAMTS14, ADD3, ADGRE4P, ADGRG1, ADGRG3, ADGRL1, ADIPOR1,
ADRA2A, ADRB2, AFF4, AGAP2, AGPAT3, AGPAT5, AGR2, AGTR1, AHDC1, AIP, AIRN, AK1, AK8, AKAP5, ALAD, ALDH16A1, ALDH1L1, ALOX5AP, AMDHD2, AMZ2, ANGPTL2, ANGPTL4, ANKH, ANKRD13A, ANKRD27,
ANKRD54, ANKRD61, ANKRD63, ANKRD9, ANKZF1, ANTKMT, ANXA9, AP1M1, AP2A1, AP3B1, AP5Z1, APOC2, APOL6, ARFIP1, ARHGAP15, ARHGAP30, ARHGAP9, ARHGDIB, ARHGEF2, ARID1A, ARID3B, ARID5A, ARL6IP5, ARL8B, ARMC3,
ARMC7, ARMC9, ARNT, ARPC3, ARRB1, ARRDC5, ART4, ARTN, ASIC1, ASIC4, ASIP, ASPHD2, ASPM, ATAD5, ATF6, ATG4C, ATIC, ATP10A, ATP13A2, ATP1B1, ATP2A3, ATP6V0A1, ATP6V0A2, ATP8A2, ATXN10,
AUH, AUNIP, AXL, B3GALT5, B3GNT2, B3GNT6, B3GNT7, B4GALT7, B9D2, BABAM2, BAK1, BANP, BAX, BCDIN3D, BCL2L1, BCL3, BCL9L, BEND4, BHLHE40, BID, BIN3, BKGD, BLTP1, BMP8A, BNC1,
BOLA2, BPGM, BRAP, BRCA1, BRD2, BRINP1, BTBD19, BTNL9, C16orf54, C1orf116, C1orf52, C3orf38, C5AR1, C8orf58, CA3, CABCOCO1, CABP1, CACNG1, CAGE1, CALM1, CALML5, CALR, CAMK1G, CAP2, CAPN10,
CAPRIN1, CARD10, CARS1, CARS2, CATSPERD, CCAR2, CCDC12, CCDC138, CCDC167, CCDC32, CCDC83, CCL1, CCL3, CCL7, CCND3, CCNT2, CCR10, CCR2, CCR7, CCS, CD244, CD276, CD34, CD3D, CD48,
CD81, CD84, CDAN1, CDC42EP1, CDCA5, CDH12, CDH16, CDH5, CDHR4, CDKN2D, CEBPE, CELA1, CENPO, CENPU, CENPW, CEP68, CEP70, CERS2, CERS4, CERS6, CFAP300, CFAP410, CFAP45, CFC1, CHAF1A,
CHD9, CILK1, CIPC, CIRBP, CISD2, CISD3, CITED2, CKS2, CLDN10, CLEC1A, CLEC4D, CLEC4G, CLEC6A, CLIC1, CLIC4, CLTC, CMTM7, CNBP, CNOT8, CNR2, COG3, COG6, COLQ, COMMD1, COMMD7,
COMT, COPS4, COPS7B, COTL1, CPA5, CPB1, CRACR2A, CRADD, CREB3, CREB3L1, CREBBP, CREG2, CRLF2, CRYBA4, CSF2RA, CSF2RB, CSNK1G2, CTSD, CUEDC1, CXXC5, CYB5R1, CYP8B1, CYTH4, CYTIP, DAD1,
DAP, DARS2, DCAF6, DCAKD, DCTPP1, DDC, DDIT3, DDX18, DEF6, DENND2C, DEPDC1B, DERL2, DEXI, DHCR24, DHRS3, DLGAP2, DLGAP5, DLL4, DMWD, DNAH2, DNAJB1, DNAJC16, DNAJC28, DNTT, DOCK8,
DOHH, DOK2, DPM1, DRC5, DRC7, DTX2, DUS3L, DUSP12, DUSP2, DUSP4, DUSP6, DYNLT4, DYRK3, E2F2, EAF1, EDC4, EEIG2, EFCAB7, EFCC1, EGFL7, EGLN3, EGR1, EHBP1, EHD2, EHMT2,
EIF1AX, EIF4H, EIF5A, ELK1, ELMO1, ELP2, EMB, EMP3, ENPP7, ENTHD1, EPCIP, EPHA1, EPHB2, EPRS1, ERMARD, ERMN, ERN1, ESYT1, ETNK1, ETV3, EVL, EYA2, EZH1, F11R, F2R,
F2RL2, F2RL3, FADS1, FADS2, FAM107A, FAM107B, FAM117A, FAM163B, FAM234B, FANCC, FBRS, FBXL2, FBXO9, FBXW5, FCER1G, FCGR2A, FCRLB, FDFT1, FFAR2, FHL3, FILIP1, FKBP1A, FLOT1, FLYWCH2, FMNL1,
FNBP1, FNBP1L, FOS, FOXP4, FOXRED2, FOXS1, FTH1, FUT7, GAL3ST2, GALR2, GALR3, GARIN1B, GARRE1, GAS2L3, GAS7, GBX1, GCNT2, GCNT4, GFI1B, GFOD1, GGCT, GGNBP2, GGT1, GID8, GIMAP6,
GLRX5, GMEB1, GMFG, GNA11, GNAQ, GNL2, GP1BA, GP9, GPAA1, GPAM, GPATCH8, GPR25, GPR39, GPSM1, GPSM3, GRAP2, GRB10, GRHL2, GRHPR, GRM4, GRN, GSG1, GSR, GTF2IRD2, H2BP2,
HAAO, HACE1, HAGH, HAVCR2, HAX1, HCFC2, HCST, HDAC3, HDGF, HDHD2, HEXIM2, HGFAC, HHEX, HM13, HMGA1, HMGA2, HNRNPH3, HOMER3, HORMAD2, HSPBP1, HTR2A, ICA1, ICAM2, IER5L, IFITM5,
IFNA13, IFNAR2, IFNGR2, IFRD2, IGLL1, IGSF5, IGSF8, IL10, IL10RA, IL12RB1, IL17RA, IL1R1, IL20RA, IL21R, IL40, IL6R, IL9R, IMPDH2, ING5, INO80C, INPP5D, INSIG1, IQGAP2, IRAG1, IRF9,
ITGA5, ITGAD, ITGAL, ITGB3, ITGB7, ITIH5, ITLN1, ITPR2, IZUMO4, JAG2, KAT2B, KAT5, KAT6A, KCNMB1, KCTD10, KDM5A, KIAA0232, KIF17, KIF9, KISS1R, KLHL22, KLRK1, KMT2E, KRTCAP2, LAMTOR4,
LAPTM5, LAT, LAT2, LCP2, LGALS1, LIAS, LIF, LILRB4, LIMD2, LIPE, LMF1, LONRF2, LPCAT2, LPIN1, LPO, LPXN, LRMDA, LRP8, LRRC27, LRRC32, LRRC72, LRRFIP1, LRRFIP2, LRRN4, LSMEM1,
LSR, LSS, LST1, LTC4S, LY6G6F, LYL1, LYST, LZTS3, MAD2L1BP, MAF1, MAFK, MAGIX, MAP3K2, MAP3K5, MAP3K6, MAP4K2, MAP4K4, MAPK11, MAPK12, MAPK14, MAPK4, MAST2, MATK, MC1R, MCCC2,
MCFD2, MED10, MED20, MED29, MEF2D, MICAL1, MIEF2, MIR142, MIR182, MIR26B, MIR7-2, MIR762, MIRLET7I, MKRN2, MMP14, MMP9, MOB1B, MOB3A, MPO, MPST, MRPL30, MRPL37, MRPL45, MRPL52, MRPS18A,
MRPS31, MSH6, MSRB3, MTMR14, MTPAP, MXD4, MXRA8, MYH3, MYO19, MYO1F, NAGLU, NANS, NCAPD3, NCEH1, NCOA4, NDC1, NDUFB10, NDUFS2, NEURL1B, NEURL3, NFATC4, NFKBIL1, NGLY1, NIBAN2, NME1,
NMU, NOMO1, NOP2, NR1H4, NR1I3, NRGN, NRSN2, NSFL1C, NSMCE1, NSUN2, NT5C2, NT5DC3, NUB1, NUDT7, NUP155, NUP160, NUP50, NWD1, NYNRIN, NYX, OASL, OBSCN, ODF4, OGFOD2, OIT3,
OLIG3, OPA1, OPLAH, OPTC, OR10X1, OR4E2, OR51B6, OR52D1, OR52H1, OR5AU1, OR6K2, OR6S1, OR7G1, ORAI2, OSCAR, OTOP1, P2RX1, P2RX7, P2RY14, PADI1, PADI2, PAFAH2, PAK4, PALLD, PAN3,
PANK1, PAOX, PAQR7, PARP16, PAX8, PCTP, PDCD1, PDE10A, PDE4D, PDE6C, PDGFB, PDGFRB, PDLIM2, PDRG1, PDZK1IP1, PF4, PGAM1, PGM1, PHETA2, PHF20L1, PHF5A, PHLDB3, PI16, PIGL, PIGP,
PIGQ, PILRB, PIM1, PIP5K1A, PISD, PKDCC, PKIG, PKNOX1, PLEKHA4, PLEKHG5, PLEKHM3, PLEKHO2, PLG, PML, POFUT3, POLG2, POLR2A, POLR2E, POPDC2, PPCDC, PPIF, PPP1R12A, PPP1R18, PPP1R9B, PPP2CB,
PPP2R3A, PPP6R1, PPP6R2, PRF1, PRKAG2, PRKCSH, PRKD2, PRKRIP1, PRNP, PROCR, PROKR1, PRR3, PRRC1, PRTN3, PSD4, PSMC1, PSMD13, PSTPIP1, PTGDS, PTGER3, PTP4A3, PTPN18, PTPN22, PTPN7, PTS,
PTTG1IP, PUF60, RAB11FIP3, RAB19, RAB25, RAB38, RAB4A, RAB7A, RAB8A, RABEP2, RABL2A, RAC1, RAD51C, RALB, RAMP1, RANBP3, RAPGEF6, RAPSN, RASAL1, RASGRP2, RASGRP4, RASSF6, RBBP5, RBL2, RBP2,
RCN3, RCOR1, RDH13, RELT, RETREG2, RFC2, RFWD3, RGS1, RGS14, RGS2, RHAG, RHBDD2, RHOG, RICTOR, RIPOR1, RIPOR2, RMI2, RNASE4, RNF166, RNF180, RNF220, RNF224, RNMT, RNPEP, RPL14,
RPL18, RPL37, RPP25, RPS6KA2, RPS9, RPTOR, RRP8, RSBN1L, RTKN, RTL8C, RUMY1, RUNX2, S100A10, S1PR4, SACK1F, SAPCD1, SARAF, SASH3, SBF2, SCAMP2, SCAMP5, SCARB2, SCMH1, SCN11A, SCOC,
SCRIB, SCUBE1, SDCCAG8, SEC16B, SEC22C, SEC31A, SEMA4F, SENP6, SEPHS2, SEPTIN9, SERGEF, SERPINB10, SERPINB2, SETX, SFR1, SGCB, SGF29, SGIP1, SH2B1, SH2B3, SH2D1B, SH2D3C, SH3BGRL3, SH3BP1, SHISAL1,
SHROOM3, SIK1, SIK3, SIKE1, SIT1, SLA2, SLAIN2, SLC11A1, SLC15A3, SLC16A14, SLC17A2, SLC18A2, SLC1A3, SLC20A1, SLC22A3, SLC22A8, SLC24A3, SLC25A51, SLC26A11, SLC26A9, SLC32A1, SLC35B4, SLC35E2A, SLC36A3, SLC41A3,
SLC44A3, SLC6A4, SMG1, SMG9, SMIM17, SMIM5, SNHG10, SNORA16A, SNORA17A, SNRNP200, SNRNP25, SNRNP35, SNRPC, SNRPE, SNX27, SOD2, SOX4, SOX5, SPCS3, SPESP1, SPNS1, SPTSSA, SREBF2, SREK1IP1, SRI,
SRM, SRP68, SSH1, SSRP1, SSTR2, ST3GAL2, ST8SIA1, STARD10, STAT3, STAT4, STIP1, STK10, STK25, STK38, STK4, STK40, STKLD1, STOML1, STRBP, STUM, STX1A, SUCNR1, SUGP2, SUSD6, SYPL1,
SYTL1, TACO1, TAOK3, TAP2, TAX1BP1, TBC1D1, TBC1D30, TBC1D31, TBC1D9B, TBCB, TBCC, TBKBP1, TBL1X, TBL3, TBX21, TCF12, TCN2, TCTN1, TESPA1, TEX9, TFEB, TFR2, TGFB1, TGFBI, THOC1,
THSD1, TIE1, TIPE2, TLE3, TLE6, TM9SF4, TMBIM4, TMCC3, TMCO1, TMEM131, TMEM135, TMEM167B, TMEM184A, TMEM203, TMEM222, TMEM236, TMEM53, TMEM87A, TMEM9, TMOD2, TMSB4X, TNF, TNFRSF13C, TNFSF14, TNIK,
TNIP3, TNK1, TNK2, TNNT1, TOGARAM1, TOP3B, TOX2, TP53RK, TPD52, TPK1, TPM4, TPST2, TRAF2, TRAPPC9, TREM1, TREML1, TREML2, TREML4, TRERF1, TRIAP1, TRIM17, TRIM26, TRIO, TRMT44, TSPAN2,
TSPAN32, TSPAN4, TSPYL3, TSPYL4, TTC1, TTYH3, TUBA4A, TUBA8, TUBB2A, TXNDC8, TXNIP, UAP1L1, UBA7, UBC, UBE2F, UBE3B, UBXN11, UBXN2A, UGCG, UGGT1, UNC13A, UPP1, UQCC4, USP10, USP39,
USP40, VAMP8, VASP, VAV1, VMA22, VPREB1, VPS33B, VPS37C, VPS50, WBP2, WDR13, WDR5, WDR90, WNK1, WNK4, XCR1, XKR5, XKR7, XPR1, YPEL5, ZBED4, ZBTB3, ZBTB34, ZBTB8B, ZBTB9,
ZC3H12A, ZCCHC2, ZCCHC24, ZCCHC4, ZFAT, ZFP1, ZFP36L2, ZFPM1, ZMYND8, ZNF12, ZNF143, ZNF592, ZNF688, ZNF692, ZNF740, ZNF768, ZNF839, ZNRF2, ZNRF4, ZSCAN10, ZSCAN2, ZYX

Study: PMID:20887958
